SFPQ (Homo sapiens): relations recorded in curated interaction databases (part 2 of 2)

SFPQ interacts with MIR9-1 (BioGRID) [PMID 28431233]; MIR9-2 (BioGRID) [PMID 28431233]; MIR9-3 (BioGRID) [PMID 28431233]; MIR92A1 (BioGRID) [PMID 28431233]; MIR92A2 (BioGRID) [PMID 28431233]; MIR93 (BioGRID) [PMID 28431233]; MIR98 (BioGRID) [PMID 28431233]; MIRLET7A1 (BioGRID) [PMID 28431233]; MIRLET7A2 (BioGRID) [PMID 28431233]; MIRLET7A3 (BioGRID) [PMID 28431233]; MIRLET7B (BioGRID) [PMID 28431233]; MIRLET7C (BioGRID) [PMID 28431233]; MIRLET7D (BioGRID) [PMID 28431233]; MIRLET7E (BioGRID) [PMID 28431233]; MIRLET7F1 (BioGRID) [PMID 28431233]; MIRLET7F2 (BioGRID) [PMID 28431233]; MIRLET7G (BioGRID) [PMID 28431233]; MIRLET7I (BioGRID) [PMID 28431233]; MISP (IntAct) [PMID 28877994]; MKI67 (HPRD) [PMID 15848144]; MKRN1 (BioGRID) [PMID 32460013]; MMADHC (IntAct/BioGRID) [PMID 28514442, 33961781]; MOCOS (IntAct) [PMID 28877994]; MOV10 (IntAct/BioGRID) [PMID 22658674, 28877994]; MPRIP (IntAct) [PMID 28877994].
SFPQ interacts with MRE11 (HPRD) [PMID 11060040]; MSH2 (BioGRID) [PMID 35831314]; MSI2 (IntAct) [PMID 28877994]; MTHFD1 (DIP) [PMID 26751641]; MTHFS (IntAct/BioGRID) [PMID 30021884]; MTUS1 (IntAct) [PMID 28877994]; MTUS2 (IntAct) [PMID 28877994]; MVP (IntAct) [PMID 28877994]; MYBBP1A (BioGRID) [PMID 35271311]; MYC (BioGRID) [PMID 29467282, 35013218, 36424410]; MYCN (BioGRID) [PMID 35013218]; MYH4 (IntAct) [PMID 26184334]; MYH9 (IntAct) [PMID 28877994]; MYL12B (IntAct) [PMID 28877994]; MYL6 (IntAct) [PMID 28877994]; MYO18A (IntAct) [PMID 28877994]; MYO1B (IntAct) [PMID 28877994]; MYO1D (IntAct) [PMID 28877994]; MYO6 (IntAct) [PMID 28877994]; MYOF (IntAct) [PMID 28877994]; NAA40 (BioGRID) [PMID 33916271]; NACA (IntAct) [PMID 28877994]; NAGK (IntAct) [PMID 28877994]; NAP1L1 (IntAct) [PMID 28877994]; NAPA (IntAct) [PMID 28877994].
SFPQ interacts with NAPG (IntAct) [PMID 28877994]; NCBP1 (IntAct) [PMID 28877994]; NCBP2 (IntAct) [PMID 32960270]; NCL (IntAct/HPRD) [PMID 15848144, 20932480, 28877994]; NCOA5 (IntAct/BioGRID) [PMID 28514442, 33961781]; NDC80 (IntAct/BioGRID) [PMID 24981860]; NDE1 (IntAct) [PMID 28877994]; NDN (IntAct/BioGRID) [PMID 32529326]; NDUFS2 (IntAct) [PMID 28877994]; NDUFS3 (BioGRID) [PMID 26344197]; NEAT1 (BioGRID) [PMID 32241891]; NECAP1 (IntAct) [PMID 28877994]; NEK4 (IntAct/BioGRID) [PMID 25798074]; NFKB1 (BioGRID) [PMID 22536447]; NFKB2 (IntAct) [PMID 14743216]; NFKBIB (IntAct) [PMID 14743216]; NFKBIE (IntAct) [PMID 14743216]; NHERF2 (IntAct) [PMID 28877994]; NIPSNAP2 (DIP) [PMID 26751641]; NKX2-1 (BioGRID) [PMID 28192407]; NOLC1 (HPRD) [PMID 15848144]; NONO (BIND/IntAct/BioGRID/HPRD) [PMID 9756848, 11259580, 11525732, 12403470, 15848144, 17452459 and 17 more]; NOP2 (HPRD) [PMID 15848144]; NPM1 (IntAct/HPRD) [PMID 15848144, 28877994]; NR2C1 (BioGRID) [PMID 21670149].
SFPQ interacts with NR2C2 (BioGRID) [PMID 30463901]; NR3C1 (BioGRID) [PMID 19339282]; NR4A2 (BioGRID) [PMID 19144721]; NSF (IntAct) [PMID 28877994]; NTRK1 (BioGRID) [PMID 25921289]; NUDC (IntAct) [PMID 28877994]; NUDT21 (BioGRID/HPRD) [PMID 11060040, 24981860]; NUFIP2 (IntAct/BioGRID) [PMID 24981860, 26184334, 28877994]; NUMB (IntAct) [PMID 28877994]; NUP210 (BioGRID) [PMID 26344197]; NUP35 (BioGRID) [PMID 32344865]; NUPR1 (BioGRID) [PMID 32780723]; NWD1 (IntAct) [PMID 28877994]; NXF1 (BioGRID) [PMID 22658674]; OAS1 (IntAct) [PMID 28877994]; OAT (IntAct) [PMID 28877994]; OBSL1 (BioGRID) [PMID 24711643]; OCLN (IntAct) [PMID 28877994]; OCRL (IntAct) [PMID 25107275, 28877994]; OGT (IntAct/BioGRID) [PMID 28877994, 32994395]; OLA1 (IntAct) [PMID 28877994]; ORC6 (BioGRID) [PMID 26186194]; OSBPL8 (IntAct) [PMID 28877994]; P4HB (IntAct) [PMID 28877994]; PA2G4 (IntAct) [PMID 28877994].
SFPQ interacts with PABPC1 (IntAct) [PMID 26184334, 28877994]; PABPC3 (IntAct) [PMID 26184334]; PACSIN2 (IntAct) [PMID 28877994]; PAICS (IntAct) [PMID 28877994]; PAK4 (IntAct) [PMID 29100370]; PALM (IntAct) [PMID 28877994]; PALM2AKAP2 (IntAct) [PMID 28877994]; PALM3 (IntAct) [PMID 28877994]; PALS1 (IntAct) [PMID 28877994]; PAN2 (BioGRID) [PMID 23398456]; PARK7 (BioGRID) [PMID 15790595]; PARP1 (BioGRID/HPRD) [PMID 15848144, 35013556]; PATL1 (IntAct) [PMID 26184334, 28877994]; PAWR (IntAct/BioGRID) [PMID 27830973, 28877994]; PBXIP1 (IntAct) [PMID 28877994]; PCBP1 (IntAct/BioGRID) [PMID 27684187, 28877994]; PCBP2 (IntAct) [PMID 28877994]; PCDH7 (BioGRID) [PMID 36762613]; PCF11 (BioGRID) [PMID 35831314]; PCNA (IntAct) [PMID 28877994]; PCYT1A (IntAct) [PMID 28877994]; PDHA1 (IntAct) [PMID 28877994]; PDLIM1 (IntAct) [PMID 28877994]; PDLIM2 (IntAct) [PMID 28877994]; PEG10 (BioGRID) [PMID 34467244].
SFPQ interacts with PER2 (BioGRID) [PMID 35122331]; PFKL (BioGRID/HPRD) [PMID 12840015, 35831314]; PFKM (BioGRID) [PMID 26344197]; PFN1 (BioGRID) [PMID 33596420]; PGD (IntAct) [PMID 28877994]; PGK1 (IntAct/BioGRID) [PMID 26344197, 28877994]; PGR (IntAct) [PMID 33846359]; PHB1 (BioGRID) [PMID 27025967]; PHB2 (IntAct) [PMID 28877994]; PHF5A (BioGRID) [PMID 22939629]; PHGDH (IntAct) [PMID 28877994]; PIAS1 (BioGRID/HPRD) [PMID 15848144, 34537242]; PICALM (IntAct) [PMID 28877994]; PIH1D1 (BioGRID) [PMID 28515276]; PIK3C2A (IntAct) [PMID 28877994]; PIK3R1 (BioGRID) [PMID 26839216]; PIN1 (BioGRID) [PMID 16055720]; PINK1 (BioGRID) [PMID 31300519]; PITX3 (BioGRID) [PMID 19144721]; PLBD1 (IntAct) [PMID 28877994]; PLCB4 (DIP) [PMID 26751641]; PLEKHA4 (BioGRID) [PMID 31091453]; PLEKHA7 (IntAct) [PMID 28877994]; PLEKHG3 (IntAct) [PMID 28877994]; PLIN3 (IntAct) [PMID 28877994].
SFPQ interacts with PLS1 (IntAct) [PMID 28877994]; PLS3 (IntAct) [PMID 28877994]; PML (BioGRID) [PMID 34795231]; PNN (IntAct) [PMID 28877994]; POLDIP2 (IntAct) [PMID 28877994]; PON2 (IntAct) [PMID 28877994]; POT1 (BioGRID) [PMID 20811636]; POTEE (IntAct) [PMID 28877994]; PPA1 (IntAct) [PMID 28877994]; PPARG (BioGRID) [PMID 23516550]; PPARGC1A (BioGRID) [PMID 18689799]; PPIA (BioGRID) [PMID 25678563]; PPIL4 (BioGRID) [PMID 24981860]; PPL (IntAct) [PMID 28877994]; PPME1 (IntAct) [PMID 28877994]; PPP1CA (IntAct/BioGRID) [PMID 21566083, 28877994, 35831314]; PPP1CB (IntAct) [PMID 28877994]; PPP1R10 (BioGRID) [PMID 24981860]; PPP1R12A (IntAct) [PMID 28877994]; PPP1R9B (IntAct) [PMID 28877994]; PPP2CB (IntAct) [PMID 28877994]; PPP2R1A (IntAct) [PMID 28877994]; PRC1 (BioGRID) [PMID 31586073]; PRDX1 (DIP) [PMID 26751641]; PRKACA (IntAct) [PMID 28877994].
SFPQ interacts with PRKAG1 (IntAct) [PMID 28877994]; PRKCI (BioGRID) [PMID 20371701]; PRKD1 (IntAct/BioGRID) [PMID 31980649]; PRKDC (BioGRID/HPRD) [PMID 15848144, 30725116]; PRKN (BioGRID) [PMID 24244333, 32929329, 35256949, 35509820]; PRMT1 (IntAct/BioGRID) [PMID 28877994, 34728620]; PRMT5 (IntAct/BioGRID) [PMID 28514442, 28877994]; PROCR (IntAct) [PMID 28877994]; PRPF19 (BioGRID) [PMID 35831314]; PRPF40A (BioGRID) [PMID 16055720]; PRPF8 (BioGRID/HPRD) [PMID 11060040, 15848144, 28515276]; PRPSAP2 (IntAct) [PMID 28877994]; PRRC2A (IntAct/BioGRID) [PMID 28514442, 33961781]; PRRC2C (IntAct/BioGRID) [PMID 28514442]; PRSS8 (IntAct) [PMID 28877994]; PSMA3 (BioGRID) [PMID 30009671]; PSMC5 (IntAct) [PMID 28877994]; PSMC6 (IntAct) [PMID 28877994]; PSMD11 (IntAct) [PMID 28877994]; PSMD13 (IntAct) [PMID 28877994]; PSMD6 (IntAct) [PMID 28877994]; PSMD7 (IntAct) [PMID 28877994]; PSPC1 (IntAct/BioGRID) [PMID 16148043, 21819346, 24981860, 28514442, 33961781, 35271311 and 1 more]; PTBP1 (IntAct/BioGRID/HPRD) [PMID 8449401, 10653975, 11060040, 11514619, 15975576, 17507659 and 2 more]; PTK6 (IntAct) [PMID 19439179].
SFPQ interacts with PTP4A3 (BioGRID) [PMID 33961781]; PURA (IntAct) [PMID 28877994]; PXN (BIND) [PMID 15163412]; QARS1 (IntAct) [PMID 28877994]; QPRT (IntAct) [PMID 28877994]; RAB13 (BioGRID) [PMID 35271311]; RAC1 (IntAct/BioGRID) [PMID 20936779]; RAD21 (BioGRID) [PMID 22145905]; RAD51D (BioGRID) [PMID 20813759]; RAE1 (IntAct) [PMID 28877994]; RAI14 (IntAct) [PMID 28877994]; RALBP1 (IntAct) [PMID 28877994]; RALY (IntAct) [PMID 28877994]; RARS1 (IntAct) [PMID 28877994]; RBBP5 (IntAct) [PMID 28877994]; RBM14 (BioGRID) [PMID 35271311, 35831314]; RBM27 (IntAct/BioGRID) [PMID 28514442]; RBM39 (BioGRID) [PMID 28302793]; RBM4 (IntAct) [PMID 28877994]; RBM45 (IntAct/BioGRID) [PMID 26979993]; RBM7 (BioGRID) [PMID 35271311]; RBMX (BioGRID) [PMID 35831314]; RBMXL1 (IntAct/BioGRID) [PMID 28514442, 33961781]; RC3H1 (BioGRID) [PMID 26170170]; RCN1 (IntAct) [PMID 28877994].
SFPQ interacts with RDX (IntAct) [PMID 28877994]; RECQL4 (BioGRID) [PMID 29229926]; RELA (IntAct) [PMID 14743216]; RELB (IntAct) [PMID 14743216]; REPS1 (IntAct) [PMID 28877994]; REST (BioGRID) [PMID 27976729]; RFC4 (IntAct) [PMID 28877994]; RIGI (BioGRID) [PMID 32513696]; RIOK1 (BioGRID) [PMID 21081503]; RNF113A (BioGRID) [PMID 35819319]; RNF123 (BioGRID) [PMID 29676528]; RNF144A (BioGRID) [PMID 29212245]; RNF4 (BioGRID) [PMID 29180619]; RNF43 (IntAct/BioGRID) [PMID 18655028]; RNF8 (BioGRID) [PMID 35831895]; RNH1 (IntAct) [PMID 28877994]; RP2 (IntAct) [PMID 28877994]; RPA1 (BioGRID) [PMID 24332808]; RPA2 (BioGRID) [PMID 24332808]; RPA3 (BioGRID) [PMID 24332808]; RPL23A (BioGRID) [PMID 24981860]; RPL29 (IntAct) [PMID 26184334]; RPL4 (IntAct) [PMID 28877994]; RPL5 (IntAct) [PMID 28877994]; RPL6 (IntAct) [PMID 28877994].
SFPQ interacts with RPLP0 (IntAct) [PMID 26184334, 28877994]; RPN1 (IntAct) [PMID 28877994]; RPRD1B (IntAct) [PMID 28877994]; RPS16 (BioGRID) [PMID 35271311]; RPS19 (BioGRID) [PMID 24981860]; RPS27A (HPRD) [PMID 16169070]; RPS6KB2 (BioGRID) [PMID 25324306]; RPSA (IntAct) [PMID 28877994]; RRBP1 (IntAct) [PMID 28877994]; RRP1B (IntAct) [PMID 20926688]; RSPRY1 (IntAct) [PMID 28877994]; RTF2 (IntAct) [PMID 28877994]; RUNX1 (BioGRID) [PMID 28533407]; RXRA (IntAct) [PMID 11259580]; SAFB (IntAct) [PMID 28877994]; SART1 (BioGRID) [PMID 22939629, 24981860]; SCARB2 (IntAct/BioGRID) [PMID 30833792]; SCARNA22 (BioGRID) [PMID 22751105]; SCP2 (BioGRID) [PMID 35831314]; SDC4 (IntAct) [PMID 28877994]; SEC13 (IntAct) [PMID 28877994]; SEC23A (IntAct) [PMID 28877994]; SEC23B (IntAct) [PMID 28877994]; SEC24C (IntAct) [PMID 28877994]; SEC61B (HPRD) [PMID 12840015].
SFPQ interacts with SEH1L (IntAct) [PMID 28877994]; SEMA7A (IntAct) [PMID 28877994]; SEPHS1 (IntAct) [PMID 28877994]; SEPTIN2 (IntAct) [PMID 28877994]; SEPTIN7 (IntAct) [PMID 28877994]; SERBP1 (BioGRID) [PMID 26344197]; SERPINB1 (IntAct) [PMID 28877994]; SERPINH1 (IntAct) [PMID 28877994]; SET (IntAct) [PMID 28877994]; SETD1A (IntAct) [PMID 28877994]; SF1 (IntAct/BioGRID) [PMID 28514442, 28877994, 34133714]; SF3A1 (BioGRID) [PMID 22939629]; SF3B1 (BioGRID/HPRD) [PMID 15848144, 22939629, 35831314]; SF3B2 (BioGRID) [PMID 35831314]; SF3B3 (BioGRID/HPRD) [PMID 15848144, 22939629]; SF3B4 (BioGRID) [PMID 34133714]; SFN (BioGRID) [PMID 17361185]; SGF29 (IntAct) [PMID 28877994]; SGTA (IntAct) [PMID 28877994]; SH3GL1 (IntAct) [PMID 28877994]; SH3KBP1 (IntAct/BioGRID) [PMID 28877994, 35831314]; SHKBP1 (IntAct) [PMID 28877994]; SIN3A (IntAct/BioGRID/HPRD) [PMID 11259580, 17452459, 19339282, 21566083]; SIPA1L3 (IntAct) [PMID 28877994]; SIRT7 (BioGRID) [PMID 22586326].
SFPQ interacts with SLBP (IntAct) [PMID 28877994]; SLC12A2 (IntAct/BioGRID) [PMID 30021884]; SLC2A1 (IntAct) [PMID 28877994]; SLC2A3 (IntAct) [PMID 28877994]; SLC3A2 (IntAct) [PMID 28877994]; SLFN11 (BioGRID) [PMID 33536335, 33863777]; SLTM (BioGRID) [PMID 22939629]; SMAD5 (BIND/IntAct/BioGRID/HPRD) [PMID 15231748]; SMARCA2 (BioGRID) [PMID 18042045]; SMARCA5 (BioGRID) [PMID 22939629]; SMARCC1 (IntAct/BioGRID) [PMID 28514442, 33961781]; SMARCC2 (IntAct/BioGRID) [PMID 28514442]; SMARCD1 (BioGRID) [PMID 18042045]; SMC2 (DIP/HPRD) [PMID 11060040, 26751641]; SMC3 (BioGRID) [PMID 22939629]; SMN1 (IntAct/BioGRID) [PMID 19928837, 28877994]; SMN2 (IntAct/BioGRID) [PMID 19928837, 28877994]; SMPDL3B (IntAct) [PMID 28877994]; SMTN (IntAct) [PMID 28877994]; SNCA (BioGRID) [PMID 36634849]; SND1 (BioGRID) [PMID 31536960]; SNIP1 (IntAct) [PMID 20932480]; SNRNP200 (HPRD) [PMID 12403470, 15848144]; SNRNP70 (IntAct/BioGRID) [PMID 11514619, 28877994, 29802200]; SNRPA (IntAct/BioGRID/HPRD) [PMID 9848648, 17507659, 21566083, 34133714, 35271311, 35831314].
SFPQ interacts with SNRPA1 (BioGRID/HPRD) [PMID 15848144, 22939629, 35831314]; SNRPB (HPRD) [PMID 12403470]; SNRPD2 (BioGRID) [PMID 22939629]; SNRPD3 (IntAct) [PMID 26184334]; SNW1 (IntAct/BioGRID/HPRD) [PMID 12840015, 20467437, 28877994, 35831314]; SNX9 (IntAct) [PMID 28877994]; SON (BioGRID) [PMID 22939629]; SORBS1 (IntAct) [PMID 28877994]; SORBS2 (IntAct) [PMID 28877994]; SORBS3 (IntAct) [PMID 28877994]; SORD (IntAct) [PMID 28877994]; SP1 (BioGRID) [PMID 19339282]; SP100 (IntAct/BioGRID) [PMID 24981860]; SP3 (BioGRID) [PMID 19339282]; SPECC1 (IntAct) [PMID 28877994]; SPECC1L (IntAct) [PMID 28877994]; SPINT1 (IntAct) [PMID 28877994]; SPOP (BioGRID) [PMID 32905556]; SPTAN1 (IntAct) [PMID 28877994]; SPTBN1 (IntAct) [PMID 28877994]; SQSTM1 (IntAct) [PMID 28877994]; SRC (IntAct) [PMID 28877994]; SREK1 (BioGRID/HPRD) [PMID 12403470, 14559993]; SRRM1 (BioGRID) [PMID 16159877]; SRRM2 (IntAct/BioGRID) [PMID 16159877, 28877994].
SFPQ interacts with SRRT (IntAct) [PMID 28877994]; SRSF1 (HPRD) [PMID 15848144]; SRSF3 (DIP/BioGRID) [PMID 22939629, 26751641]; SRSF4 (BioGRID) [PMID 22939629]; SRSF5 (BioGRID) [PMID 22939629]; SRSF7 (BioGRID) [PMID 22939629]; SSB (IntAct) [PMID 28877994]; SSR1 (IntAct) [PMID 28877994]; SSR4 (BioGRID) [PMID 22939629]; ST6GALNAC6 (BioGRID) [PMID 32241891]; STAG2 (BioGRID) [PMID 22939629]; STARD10 (IntAct) [PMID 28877994]; STAT6 (BioGRID) [PMID 21106524]; STAU1 (BioGRID) [PMID 23125841]; STIP1 (BioGRID) [PMID 33239621]; STOML2 (IntAct) [PMID 28877994]; STON2 (IntAct) [PMID 28877994]; STRAP (IntAct) [PMID 28877994]; STUB1 (IntAct) [PMID 28877994]; STX3 (IntAct) [PMID 28877994]; SUGP1 (IntAct) [PMID 28877994]; SUGT1 (IntAct) [PMID 28877994]; SYNCRIP (IntAct/BioGRID) [PMID 28514442, 28877994, 33961781]; SYNJ1 (IntAct) [PMID 28877994]; SYNPO (IntAct) [PMID 28877994].
SFPQ interacts with TADA2A (BioGRID) [PMID 20508642]; TAF1 (BIND) [PMID 12808131]; TAF15 (BioGRID) [PMID 29884807]; TALDO1 (IntAct) [PMID 28877994]; TARDBP (IntAct/BioGRID) [PMID 26334913, 28877994]; TARS1 (BioGRID) [PMID 26344197]; TBC1D2 (IntAct) [PMID 28877994]; TBC1D4 (IntAct) [PMID 28877994]; TBK1 (IntAct) [PMID 14743216]; TBL1XR1 (IntAct) [PMID 28877994]; TBL2 (IntAct) [PMID 28877994]; TCEA1 (IntAct) [PMID 28877994]; TCERG1 (BioGRID) [PMID 16055720, 22939629]; TCOF1 (IntAct/HPRD) [PMID 15848144, 28877994]; TFG (IntAct) [PMID 28877994]; TFIP11 (BioGRID) [PMID 34133714]; TFRC (IntAct) [PMID 28877994]; THG1L (IntAct) [PMID 28877994]; THOC6 (IntAct) [PMID 28877994]; THRAP3 (IntAct/BioGRID) [PMID 20932480, 22939629]; TIMM10 (BioGRID) [PMID 22939629]; TIMM23B (BioGRID) [PMID 22939629]; TIMM50 (IntAct) [PMID 28877994]; TIMM9 (BioGRID) [PMID 22939629]; TIPARP (BioGRID) [PMID 35439318].
SFPQ interacts with TJP1 (IntAct/BioGRID/HPRD) [PMID 11060040, 28877994, 35831314]; TJP2 (IntAct) [PMID 28877994]; TJP3 (IntAct) [PMID 28877994]; TMEM14B (BioGRID) [PMID 33961781]; TMEM43 (IntAct) [PMID 28877994]; TMOD1 (IntAct) [PMID 28877994]; TMOD3 (IntAct) [PMID 28877994]; TMPO (IntAct) [PMID 28877994]; TNF (BioGRID) [PMID 27545878]; TNIP2 (BioGRID) [PMID 27609421]; TNKS1BP1 (IntAct) [PMID 28877994]; TNRC6A (IntAct/BioGRID) [PMID 28813667, 28877994]; TNRC6B (IntAct) [PMID 28877994]; TOM1 (IntAct) [PMID 28877994]; TOMM40 (IntAct/BioGRID) [PMID 22939629, 28877994]; TOP1 (BIND/IntAct/BioGRID/HPRD) [PMID 9756848, 15848144, 24981860, 35271311, 35831314]; TOP2A (HPRD) [PMID 15848144]; TOP2B (BioGRID) [PMID 22939629]; TOPORS (BioGRID) [PMID 17803295]; TP53 (BioGRID) [PMID 32807901]; TP53BP1 (IntAct/BioGRID) [PMID 29656893]; TPM1 (IntAct) [PMID 28877994]; TPR (BioGRID) [PMID 22939629]; TRAF1 (IntAct) [PMID 14743216]; TRIM25 (BioGRID) [PMID 29117863].
SFPQ interacts with TRIM28 (IntAct) [PMID 28877994]; TRIM31 (BioGRID) [PMID 34650049]; TRIM37 (BioGRID) [PMID 33194618]; TRIM50 (BioGRID) [PMID 28431233]; TRIM67 (BioGRID) [PMID 36215168]; TRIM68 (BioGRID) [PMID 33961781]; TRIOBP (IntAct) [PMID 28877994]; TSC1 (IntAct) [PMID 17355907]; TSG101 (BioGRID) [PMID 19542561]; TSPYL5 (IntAct/BioGRID) [PMID 24981860]; TUBA1B (IntAct) [PMID 28877994]; TUBB (HPRD) [PMID 12840015]; TUBB4A (HPRD) [PMID 12840015]; TUFM (IntAct) [PMID 28877994]; TWF1 (IntAct) [PMID 28877994]; TWF2 (IntAct) [PMID 28877994]; TXN (IntAct/BioGRID) [PMID 22939629, 34237247]; U2AF1 (BioGRID/HPRD) [PMID 11060040, 22939629]; U2AF2 (BioGRID/HPRD) [PMID 11060040, 12403470, 21566083, 22939629, 26641092]; UACA (IntAct) [PMID 28877994]; UBA52 (HPRD) [PMID 16169070]; UBB (IntAct/HPRD) [PMID 16169070, 28877994]; UBC (BioGRID/HPRD) [PMID 16169070, 16196087, 23314748]; UBE2A (BioGRID) [PMID 28031328]; UBE2I (BioGRID) [PMID 19596686].
SFPQ interacts with UBE2M (BioGRID) [PMID 28581483]; UBE2O (BioGRID) [PMID 36273042]; UBR5 (HPRD) [PMID 12840015]; UBXN1 (IntAct) [PMID 28877994]; UFL1 (BioGRID) [PMID 32807901]; UNC45A (IntAct) [PMID 28877994]; UNK (BioGRID) [PMID 25737280]; UQCRC2 (BioGRID) [PMID 26344197]; UQCRFS1P1 (BioGRID) [PMID 22939629]; USP14 (BioGRID) [PMID 30425250]; USP5 (IntAct) [PMID 28877994]; USP7 (IntAct) [PMID 28877994]; UTP14A (BioGRID) [PMID 22939629]; UTP20 (IntAct/BioGRID) [PMID 30021884]; VCAM1 (IntAct/BioGRID) [PMID 19738201, 22623428]; VCL (BIND/IntAct) [PMID 15163412, 28877994]; VCP (IntAct/BioGRID) [PMID 28877994, 35562734]; VIL1 (IntAct) [PMID 28877994]; VIM (BioGRID) [PMID 22536447, 34133714]; VIRMA (BioGRID) [PMID 29507755]; VPS26A (IntAct) [PMID 28877994]; VPS37B (IntAct) [PMID 28877994]; VRK1 (BioGRID) [PMID 28927264]; VTA1 (IntAct) [PMID 28877994]; VTN (BioGRID) [PMID 22939629].
SFPQ interacts with WAPL (BioGRID) [PMID 31010829]; WBP11 (BioGRID) [PMID 26344197]; WBP4 (IntAct/BioGRID) [PMID 16055720]; WDR1 (IntAct) [PMID 28877994]; WDR18 (IntAct) [PMID 28877994]; WDR5 (IntAct/BioGRID) [PMID 28877994, 33022573]; WDR7 (IntAct/BioGRID) [PMID 30021884]; WDR76 (BioGRID) [PMID 31353912]; WDR77 (IntAct) [PMID 28877994]; WDR82 (IntAct) [PMID 28877994]; WWOX (IntAct/BioGRID) [PMID 16055720, 24550385]; WWP2 (BioGRID) [PMID 31048545]; XRCC1 (IntAct) [PMID 28877994]; XRCC5 (IntAct) [PMID 28877994]; XRCC6 (IntAct/BioGRID) [PMID 28877994, 30585729, 35831314]; XRN1 (IntAct) [PMID 28877994]; XRN2 (IntAct/DIP) [PMID 26751641, 28877994]; YAP1 (IntAct) [PMID 28877994]; YBX1 (IntAct) [PMID 26184334, 28877994]; YES1 (IntAct) [PMID 28877994]; YLPM1 (BioGRID) [PMID 27609421, 35271311]; YTHDF2 (BioGRID) [PMID 26344197]; YWHAE (IntAct/BioGRID) [PMID 23472066, 28877994]; ZBED1 (IntAct) [PMID 28877994]; ZC3H18 (IntAct/BioGRID) [PMID 29298432].
SFPQ interacts with ZC3HAV1 (BioGRID) [PMID 22939629]; ZCCHC3 (IntAct/BioGRID) [PMID 28877994, 35271311]; ZFP36L2 (BioGRID) [PMID 29449217]; ZFYVE21 (BioGRID) [PMID 20890123]; ZMYM2 (IntAct/BioGRID/HPRD) [PMID 15975576]; ZNF256 (HPRD) [PMID 15140795]; ZNF263 (BioGRID) [PMID 32051553]; ZNF703 (IntAct) [PMID 28877994]; ZNF746 (BioGRID) [PMID 25315684]; ZNF768 (BioGRID) [PMID 35271311]; ZRANB1 (BioGRID) [PMID 35944360].
SFPQ is in a complex with ABCF2 (CORUM) [PMID 12840015]; BCAS2 (CORUM) [PMID 11101529]; BZW1 (CORUM) [PMID 11101529]; CAPRIN1 (CORUM) [PMID 11060040]; CDC5L (CORUM) [PMID 11101529, 12840015]; CLP1 (CORUM) [PMID 11060040]; CPSF3 (CORUM) [PMID 11060040]; CPSF6 (CORUM) [PMID 11060040]; CPSF7 (CORUM) [PMID 11060040]; CWC15 (CORUM) [PMID 11101529]; DDB1 (CORUM) [PMID 12840015]; DDX23 (CORUM) [PMID 12840015]; DDX5 (CORUM) [PMID 16373496]; DHX16 (CORUM) [PMID 11060040]; DYNC1H1 (CORUM) [PMID 11101529]; EEF1A1 (CORUM) [PMID 12840015]; EEF1G (CORUM) [PMID 12840015]; EFTUD2 (CORUM) [PMID 12840015]; ERCC3 (CORUM) [PMID 11060040]; GCN1 (CORUM) [PMID 11101529]; GTF2H4 (CORUM) [PMID 11060040]; HEXIM1 (CORUM) [PMID 28712728]; HNRNPU (CORUM) [PMID 12840015]; HSPA5 (CORUM) [PMID 12840015]; HSPA8 (CORUM) [PMID 11101529].
SFPQ is in a complex with ILF2 (CORUM) [PMID 11101529]; MATR3 (CORUM) [PMID 11525732, 12840015, 28712728]; MRE11 (CORUM) [PMID 11060040]; MSH2 (CORUM) [PMID 12840015]; NONO (IntAct/CORUM) [PMID 9756848, 11525732, 14681455, 15590677, 16373496, 22416126 and 2 more]; NUDT21 (CORUM) [PMID 11060040]; PCF11 (CORUM) [PMID 11060040]; PFKL (CORUM) [PMID 12840015]; PLRG1 (CORUM) [PMID 11101529]; PPM1D (CORUM) [PMID 11101529]; PPP1CA (CORUM) [PMID 11101529]; PRKDC (CORUM) [PMID 11101529, 28712728]; PRPF19 (CORUM) [PMID 11101529]; PRPF8 (CORUM) [PMID 12840015]; PSPC1 (IntAct/CORUM) [PMID 14681455, 22416126, 28712728, 35886974]; PTBP1 (CORUM) [PMID 11060040]; RBM14 (CORUM) [PMID 28712728]; RBMX (CORUM) [PMID 11101529]; SCAF8 (CORUM) [PMID 11101529]; SF3B1 (CORUM) [PMID 11101529]; SF3B2 (CORUM) [PMID 11101529]; SF3B4 (CORUM) [PMID 11101529]; SFI1 (CORUM) [PMID 11101529]; SNRNP200 (CORUM) [PMID 12840015]; SNRPA (CORUM) [PMID 11101529, 16373496].
SFPQ is in a complex with SNRPA1 (CORUM) [PMID 11101529]; SNRPD1 (CORUM) [PMID 11101529]; SNRPD2 (CORUM) [PMID 11101529]; SNRPD3 (CORUM) [PMID 11101529]; SNW1 (CORUM) [PMID 12840015]; SRRM1 (CORUM) [PMID 11101529]; SRSF1 (CORUM) [PMID 11101529]; SRSF2 (CORUM) [PMID 11101529]; TCF4 (CORUM) [PMID 11101529]; TJP1 (CORUM) [PMID 11060040]; TOP1 (CORUM) [PMID 9756848]; TOP2A (CORUM) [PMID 11101529]; TUBB (CORUM) [PMID 12840015]; U2AF1 (CORUM) [PMID 11060040]; U2AF2 (CORUM) [PMID 11060040]; UBR5 (CORUM) [PMID 12840015]; XRCC5 (CORUM) [PMID 28712728]; XRCC6 (CORUM) [PMID 28712728].